GO term: SRP-dependent cotranslational protein targeting to membrane, translocation
Species: Macaca mulatta
Database: Gene Ontology annotations
Description: The process during cotranslational membrane targeting wherein proteins move across a membrane. SRP and its receptor initiate the transfer of the nascent chain across the endoplasmic reticulum (ER) membrane; they then dissociate from the chain, which is transferred to a set of transmembrane proteins, collectively called the translocon. Once the nascent chain translocon complex is assembled, the elongating chain passes directly from the large ribosomal subunit into the centers of the translocon, a protein-lined channel within the membrane. The growing chain is never exposed to the cytosol and does not fold until it reaches the ER lumen.
Identifier: GO:0006616
Synonyms: SRP-dependent cotranslational membrane targeting, translocation; SRP-dependent cotranslational protein-membrane targeting, translocation; translocation during SRP-dependent cotranslational protein targeting to membrane
Parent terms: is a intracellular protein transmembrane transport; part of SRP-dependent cotranslational protein targeting to membrane
Aspect: biological process
Evidence codes: IBA biological aspect of ancestor; IEA electronic annotation

Genes annotated directly (5):
- H9H5Q1: involved in, IBA
- SEC61A1 (SEC61 translocon subunit alpha 1): involved in, IBA; IEA
- SEC61B (SEC61 translocon subunit beta): involved in, IBA; IEA
- SRP14 (signal recognition particle 14): involved in, IBA
- SRP54 (signal recognition particle 54): involved in, IBA

Genes annotated directly: involved in, IEA (4):
TRAM1L1 TRAM1 TRAM2 SEC61G
